microRNA set: WWC1
Species: Homo sapiens
Database: miEAA, miRTarBase mature

microRNAs (63):
hsa-miR-520c-3p, hsa-miR-122-5p, hsa-miR-6506-5p, hsa-miR-22-3p, hsa-miR-526b-3p, hsa-miR-520b-3p, hsa-miR-17-5p, hsa-miR-6796-3p, hsa-miR-372-3p, hsa-miR-6890-3p, hsa-miR-216a-5p, hsa-miR-1304-3p, hsa-miR-4435, hsa-miR-302e, hsa-miR-4258, hsa-miR-520e-3p, hsa-miR-520g-3p, hsa-miR-1913, hsa-miR-106a-5p, hsa-miR-106b-5p, hsa-miR-375-3p, hsa-miR-619-5p, hsa-miR-891a-3p, hsa-miR-186-3p, hsa-miR-520a-3p,
hsa-miR-5697, hsa-miR-20b-5p, hsa-miR-324-3p, hsa-miR-6736-3p, hsa-miR-588, hsa-miR-520d-3p, hsa-miR-6778-3p, hsa-miR-6787-3p, hsa-miR-562, hsa-miR-5693, hsa-miR-504-3p, hsa-miR-5001-3p, hsa-miR-5698, hsa-miR-498-5p, hsa-miR-143-5p, hsa-miR-519d-3p, hsa-miR-4731-5p, hsa-miR-155-5p, hsa-miR-302b-3p, hsa-miR-302d-3p, hsa-miR-20a-5p, hsa-miR-4701-5p, hsa-miR-5589-5p, hsa-miR-212-5p, hsa-miR-93-5p,
hsa-miR-3187-3p, hsa-miR-520h, hsa-miR-4707-3p, hsa-miR-5089-5p, hsa-miR-150-5p, hsa-miR-2276-3p, hsa-miR-373-3p, hsa-miR-302a-3p, hsa-miR-512-3p, hsa-miR-6499-3p, hsa-miR-548s, hsa-miR-18a-3p, hsa-miR-302c-3p
